Structure: embryonic immature chordotonal neuron
Species: Drosophila melanogaster
Database: Alliance of Genome Resources curated wild-type expression
Description: Immature primary neuron that will become a larval chordotonal neuron (Valdes-Aleman et al., 2021). All of these cells in thoracic and abdominal segments undergo a rotation, from having ventrally-directed dendrites, to ventral-posterior dendrites (Gonsior and Ismat, 2019). In the ventral nerve cord, the axonal growth cones of these cells are first detected in the anteroposterior tract that the mature larval cells occupy (Valdes-Aleman et al., 2021). The immature axons extend exploratory filopodia over a larger area than that covered by the arbors of the mature axons (Valdes-Aleman et al., 2021).
Identifier: FBbt:00051426
Synonyms: embryonic chordotonal neuron precursor
Parent terms: is a developing embryonic structure; is a chordotonal organ precursor cell; is a immature primary neuron; part of presumptive embryonic/larval nervous system
Child terms with annotated genes: embryonic immature lch5 neuron (1)

Genes expressed here (1):
- spir (spire): (embryonic stage 14, RNA in situ) PMID:22129300

Further genes annotated to more specific terms (1):
- Dnaaf4 (Dynein axonemal assembly factor 4)
